antiporter activity
Gallus gallus, Gene Ontology annotations

Enables the active transport of a solute across a membrane by a mechanism whereby two or more species are transported in opposite directions in a tightly coupled process not directly linked to a form of energy other than chemiosmotic energy. The reaction is: solute A(out) + solute B(in) = solute A(in) + solute B(out).

Identifier: GO:0015297
Synonyms: countertransporter activity; exchange transporter activity; solute:solute antiporter activity
Parent terms: is a secondary active transmembrane transporter activity
Child terms with annotated genes: acetylcholine:proton antiporter activity (1); solute:inorganic anion antiporter activity (28); ATP:ADP antiporter activity (5); folate:monoatomic anion antiporter activity (1); monoamine:proton antiporter activity (4); polyamine:proton antiporter activity (1); cystine:glutamate antiporter activity (1); L-lysine:L-arginine antiporter activity (1); metal cation:monoatomic cation antiporter activity (36); bicarbonate:monoatomic anion antiporter activity (17); amino acid:monoatomic cation antiporter activity (2); S-adenosyl-L-methionine:S-adenosyl-L-homocysteine antiporter activity (1); broad specificity neutral L-amino acid:basic L-amino acid antiporter activity (1)
Aspect: molecular function
Evidence codes: IBA biological aspect of ancestor; IEA electronic annotation

Genes annotated directly (1):
- SLC35D1 (solute carrier family 35 member D1): enables, IBA; IEA

Genes annotated directly: enables, IEA (19):
CLCN4, LOC422276, SLC19A1, SLC47A1, SLC47A2, SLC6A4, SLC7A5, SLC7A9, SLC9A1, SLC9A2, SLC9A3, SLC9A4, SLC9A5, SLC9A6, SLC9A7, SLC9A8, SLC9A9, SLC9B2, TMCO3

Genes annotated directly: enables, IBA (9):
SLC35E2B, SLC35C2, SLC35E1, SLC35D3, A0A8V0XUZ9, SLC25A42, SLC35E3, SLC35C1, SLC35E4

Further genes annotated to more specific terms (64):
- SLC24A3 (solute carrier family 24 member 3)
- CLCN7 (chloride voltage-gated channel 7)
- SLC4A9 (solute carrier family 4 member 9)
- SLC25A12 (solute carrier family 25 member 12)
- LOC100859549 (sulfate transporter-like)
- SLC26A7 (solute carrier family 26 member 7)
- SLC24A4 (solute carrier family 24 member 4)
- SLC24A2 (solute carrier family 24 member 2)
- SLC41A3 (solute carrier family 41 member 3)
- A0A8V0X7R9
- SLC30A2 (solute carrier family 30 member 2)
- SLC11A1 (solute carrier family 11 member 1)
- SLC7A6 (solute carrier family 7 member 6)
- SLC25A14 (solute carrier family 25 member 14)
- SLC24A1 (solute carrier family 24 member 1)
- SLC4A5 (solute carrier family 4 member 5)
- SLC30A1 (solute carrier family 30 member 1)
- SLC25A4 (solute carrier family 25 member 4)
- SLC30A10 (solute carrier family 30 member 10)
- SLC8A1 (solute carrier family 8 member A1)
- SLC30A8 (solute carrier family 30 member 8)
- SLC37A1 (solute carrier family 37 member 1)
- A0A8V0Z2H4
- SLC32A1 (solute carrier family 32 member 1)
- SLC25A26 (solute carrier family 25 member 26)
- LETM1 (leucine zipper and EF-hand containing transmembrane protein 1)
- SLC37A4 (solute carrier family 37 member 4)
- SLC4A10 (solute carrier family 4 member 10)
- SLC26A1 (solute carrier family 26 member 1)
- SLC26A9 (solute carrier family 26 member 9)
- SLC26A6 (solute carrier family 26 member 6)
- SLC25A25 (solute carrier family 25 member 25)
- SLC26A5 (solute carrier family 26 member 5)
- SLC4A2 (solute carrier family 4 member 2)
- SLC25A6 (solute carrier family 25 member 6)
- A0A8V0YYX9
- SLC4A3 (solute carrier family 4 member 3)
- SLC4A11 (solute carrier family 4 member 11)
- SLC18A2 (solute carrier family 18 member A2)
- SLC8B1 (solute carrier family 8 member B1)
- SLC26A3 (solute carrier family 26 member 3)
- SLC26A11 (solute carrier family 26 member 11)
- SLC8A2 (solute carrier family 8 member A2)
- SLC25A30 (solute carrier family 25 member 30)
- SLC26A2 (solute carrier family 26 member 2)
- COX16 (COX16, cytochrome c oxidase assembly homolog)
- CHP1 (calcineurin like EF-hand protein 1)
- SLC18A3 (solute carrier family 18 member A3)
- SLC4A7 (solute carrier family 4 member 7)
- SLC35B1 (solute carrier family 35 member B1)
- SLC26A8 (solute carrier family 26 member 8)
- GHITM (growth hormone inducible transmembrane protein)
- SLC18B1 (solute carrier family 18 member B1)
- SLC4A1 (solute carrier family 4 member 1)
- SLC25A5 (solute carrier family 25 member 5)
- SLC4A4 (solute carrier family 4 member 4)
- LOC100859230 (putative cation exchanger C521.04c-like)
- CLCN3 (chloride voltage-gated channel 3)
- SLC30A5 (solute carrier family 30 member 5)
- SLC41A1 (solute carrier family 41 member 1)
- SLC7A11 (solute carrier family 7 member 11)
- SLC26A4 (solute carrier family 26 member 4)
- SLC24A5 (solute carrier family 24 member 5)
- SLC4A8 (solute carrier family 4 member 8)
